# anterior segment dysgenesis 1

Organism: Danio rerio
Source: Alliance of Genome Resources disease annotations
Evidence codes: IEA electronic annotation

An anterior segment dysgenesis that has material basis in heterozygous mutation in the PITX3 gene on chromosome 10q24.

Associated genes (1):
- pitx3 (paired-like homeodomain 3): implicated via orthology, IEA based on PITX3 (Hsa)

Identifier: DOID:0080606
Synonyms: ANTERIOR SEGMENT DYSGENESIS 1, MULTIPLE SUBTYPES; ASGD1
Parent terms: is a autosomal dominant disease; is a anterior segment dysgenesis
